# synostosis of carpals/tarsals

Organism: Homo sapiens
Source: Harmonizome dataset HPO Gene-Disease Associations
Set type: phenotype
Association: gene-phenotype associations by mapping disease genes to disease phenotypes
Measurement: association by data aggregation

The carpus consists of the scaphoid, lunate, triquetal, pisiform, captitate, hamate, trapezoid, and trapezium bones. The tarsus consists of the talus, calcaneus, navicular, cuboid, cuneiform, and navicular bones. This term applies if there is any fusion among the bones of the carpus or tarsus. (Human Phenotype Ontology, HP_0100266)

Genes (42):
- ATP7A (ATPase copper transporting alpha)
- B3GALT6 (beta-1,3-galactosyltransferase 6)
- BMPR1B (bone morphogenetic protein receptor type 1B)
- CHSY1 (chondroitin sulfate synthase 1)
- COL11A2 (collagen type XI alpha 2 chain)
- COL2A1 (collagen type II alpha 1 chain)
- ESCO2 (establishment of sister chromatid cohesion N-acetyltransferase 2)
- EVC (EvC ciliary complex subunit 1)
- EVC2 (EvC ciliary complex subunit 2)
- FBLN1 (fibulin 1)
- FGFR1 (fibroblast growth factor receptor 1)
- FGFR2 (fibroblast growth factor receptor 2)
- FGFR3 (fibroblast growth factor receptor 3)
- FLNA (filamin A)
- FLNB (filamin B)
- FNBP4 (formin binding protein 4)
- GDF5 (growth differentiation factor 5)
- HOXA13 (homeobox A13)
- HOXD13 (homeobox D13)
- LRP4 (LDL receptor related protein 4)
- MIPOL1 (mirror-image polydactyly 1)
- MKKS (MKKS centrosomal shuttling protein)
- MMP14 (matrix metallopeptidase 14)
- MMP2 (matrix metallopeptidase 2)
- MYH3 (myosin heavy chain 3)
- NOG (noggin)
- OFD1 (OFD1 centriole and centriolar satellite protein)
- PAX3 (paired box 3)
- PITX1 (paired like homeodomain 1)
- POR (cytochrome p450 oxidoreductase)
- RBM8A (RNA binding motif protein 8A)
- RECQL4 (RecQ like helicase 4)
- ROR2 (ROR family WNT receptor 2)
- SALL4 (spalt like transcription factor 4)
- SLC35D1 (solute carrier family 35 member D1)
- SLCO5A1 (solute carrier organic anion transporter family member 5A1)
- SMOC1 (SPARC related modular calcium binding 1)
- SULF1 (sulfatase 1)
- TNNI2 (troponin I2, fast skeletal type)
- TNNT3 (troponin T3, fast skeletal type)
- TPM2 (tropomyosin 2)
- WNT7A (Wnt family member 7A)

Link: http://compbio.charite.de/hpoweb/showterm?id=HP:0100266
